Organism: Mus musculus
Source: miEAA, miRWalk GO mature

microRNAs (4):
- mmu-miR-467b-5p
- mmu-miR-122-5p
- mmu-miR-124-3p
- mmu-miR-501-3p

microRNA set: GO0019433 triglyceride catabolic process
